Organism: Homo sapiens
Source: Harmonizome dataset HPO Gene-Disease Associations
Set type: phenotype
Association: gene-phenotype associations by mapping disease genes to disease phenotypes
Measurement: association by data aggregation

Genes (31):
- HBA1 (hemoglobin subunit alpha 1)
- SHH (sonic hedgehog signaling molecule)
- AFP (alpha fetoprotein)
- HADHA (hydroxyacyl-CoA dehydrogenase trifunctional multienzyme complex subunit alpha)
- VANGL1 (VANGL planar cell polarity protein 1)
- LBR (lamin B receptor)
- GJA1 (gap junction protein alpha 1)
- PROKR2 (prokineticin receptor 2)
- PPP1R3A (protein phosphatase 1 regulatory subunit 3A)
- LMNA (lamin A/C)
- POR (cytochrome p450 oxidoreductase)
- NKX2-5 (NK2 homeobox 5)
- HDAC8 (histone deacetylase 8)
- PAH (phenylalanine hydroxylase)
- HBA2 (hemoglobin subunit alpha 2)
- PDX1 (pancreatic and duodenal homeobox 1)
- FGFR1 (fibroblast growth factor receptor 1)
- HADHB (hydroxyacyl-CoA dehydrogenase trifunctional multienzyme complex subunit beta)
- STOX1 (storkhead box 1)
- FUZ (fuzzy planar cell polarity protein)
- SOX2 (SRY-box transcription factor 2)
- PTF1A (pancreas associated transcription factor 1a)
- PPARG (peroxisome proliferator activated receptor gamma)
- OTX2 (orthodenticle homeobox 2)
- SOX3 (SRY-box transcription factor 3)
- CORIN (corin, serine peptidase)
- F5 (coagulation factor V)
- TSHR (thyroid stimulating hormone receptor)
- CPT1A (carnitine palmitoyltransferase 1A)
- NR3C2 (nuclear receptor subfamily 3 group C member 2)
- HESX1 (HESX homeobox 1)

Set: prenatal maternal abnormality
Link: http://compbio.charite.de/hpoweb/showterm?id=HP:0002686
